3-deoxy-7-phosphoheptulonate synthase activity
Schizosaccharomyces pombe, Gene Ontology annotations

Catalysis of the reaction: D-erythrose 4-phosphate + H2O + phosphoenolpyruvate = 7-phospho-2-dehydro-3-deoxy-D-arabino-heptonate + phosphate.

Identifier: GO:0003849
Synonyms: 2-dehydro-3-deoxyphosphoheptonate aldolase activity
Parent terms: is a transferase activity, transferring alkyl or aryl (other than methyl) groups
Aspect: molecular function
Evidence codes: IBA biological aspect of ancestor; IEA electronic annotation

Genes annotated directly (2):
- SPOM_SPAC24H6.10C (phospho-2-dehydro-3-deoxyheptonate aldolase): enables, IEA; IBA
- SPOM_SPAP8A3.07C (phospho-2-dehydro-3-deoxyheptonate aldolase): enables, IEA; IBA
